# PMC2742312-1479-7364-3-3-221-S3.PDF-399-SLC2A4RG SLC2A4RG

Organism: Homo sapiens
Source: Enrichr library Rummagene transcription factors
Set type: gene sets mined from supplementary tables of open-access papers
Resource: https://rummagene.com/

Genes (18):
- ADAMTS5 (ADAM metallopeptidase with thrombospondin type 1 motif 5)
- APP (amyloid beta precursor protein)
- ATP5PF (ATP synthase peripheral stalk subunit F6)
- CXADR (CXADR cell adhesion molecule)
- DNAJC5 (DnaJ heat shock protein family (Hsp40) member C5)
- GABPA (GA binding protein transcription factor subunit alpha)
- JAM2 (junctional adhesion molecule 2)
- LTN1 (listerin E3 ubiquitin protein ligase 1)
- MRPL39 (mitochondrial ribosomal protein L39)
- NCAM2 (neural cell adhesion molecule 2)
- OPRL1 (opioid related nociceptin receptor 1)
- PRPF6 (pre-mRNA processing factor 6)
- RGS19 (regulator of G protein signaling 19)
- SOX18 (SRY-box transcription factor 18)
- TCEA2 (transcription elongation factor A2)
- TPD52L2 (TPD52 like 2)
- UCKL1 (uridine-cytidine kinase 1 like 1)
- USP25 (ubiquitin specific peptidase 25)

Study: PMC2742312
